Organism: Homo sapiens
Source: Alliance of Genome Resources disease annotations
Evidence codes: IAGP association of genotype and phenotype

Associated genes (1):
- BRAF (B-Raf proto-oncogene, serine/threonine kinase): implicated, IAGP

Disease: cardiofaciocutaneous syndrome 1
A cardiofaciocutaneous syndrome that has material basis in heterozygous mutation in the BRAF gene on chromosome 7q34.
Identifier: DOID:0111460
Synonyms: CFC1
Parent terms: is a autosomal dominant disease; is a cardiofaciocutaneous syndrome
